Organism: Mus musculus
Source: miEAA, miRWalk GO mature

microRNAs (5):
- mmu-miR-30e-5p
- mmu-miR-9-5p
- mmu-miR-758-3p
- mmu-miR-29a-3p
- mmu-miR-223-3p

microRNA set: GO0043488 regulation of mrna stability
